guanylate kinase activity
Homo sapiens, Harmonizome dataset GO Molecular Function Annotations 2025

Catalysis of the reaction: ATP + GMP = ADP + GDP. (Gene Ontology, GO_0004385)

Link: http://amigo.geneontology.org/amigo/term/GO:0004385
Set type: molecular function
Association: gene-molecular function associations from curated gene annotations
Measurement: association by literature curation

Genes (9):
TJP2, KIF20B, CASK, GUK1, MPP2, DLG1, LRGUK, CARD11, MAGI3
